Set: protein localization to ciliary membrane (GO:1903441)
Species: Caenorhabditis elegans
Database: WormEnrichr library GO Biological Process AutoRIF
Set type: genes linked to the term through PubMed papers that mention both

Genes (18):
ptl-1 egl-4 atp-2 rab-5 xbx-1 cil-7 F46C5.9 osm-3 clic-1 unc-104 cwp-5 osm-5 daf-25 gcy-12 dyn-1 lov-1 klp-6 ajm-1
